E2F4 (E2F transcription factor 4)
Homo sapiens, ChEA3 tissue library, skin

Content: genes co-expressed with the factor in samples of this tissue

Co-expressed genes (300):
U2AF2, TOMM40, PPAN, SENP3, PES1, PRPF19, TRAF7, INO80E, STRN4, DDX54, DGKZ, DCAF15, ADRM1, VARS1, SF3A2, DHX37, ZNF653, RHOT2, MTA2, SGTA, EIF5A, PSMD3, ATAD3A, DHX34, IRAK1,
PTPA, THOP1, NACC1, KLC2, RANGAP1, RALY, NELFB, KHSRP, NDOR1, GRWD1, WDR5, ATXN7L3, NEURL4, CDC37, RNF126, SART1, PPP6R1, YKT6, NCLN, PTBP1, STARD3, GTF2H4, HSF1, HIRA, MED24,
PPM1G, PRKCSH, UBE2S, TUFM, FBXL19, SPINDOC, NOL6, ZMYND19, NOC2L, TELO2, TRIM28, CCAR2, SZRD1, TRMT1, DAZAP1, CLPTM1L, ELK1, UPF1, CDK16, POLDIP2, ARMC6, PPP5C, TAF6L, ALYREF, LMNB2,
CCDC86, ZNF787, MRPL12, USP5, PPP1R14B, RPS6KA4, CLUH, UBE2M, APH1A, PFN1, RAVER1, CSNK1G2, GPS1, EIF3B, ARHGDIA, CAPN15, SMG5, HDGF, MAZ, SF3B4, PRRC2A, MRPS34, SCAF1, TBL3, FPGS,
MYBBP1A, SLC25A22, FAAP100, PTGES2, AKT1S1, PRMT1, ELAC2, ENTR1, POLD1, MTA1, REXO1, TRABD, AP1B1, FZR1, PRELID1, CHERP, TMUB1, MAF1, SNRPB, DUS3L, CARM1, PCNX3, HGS, SLC25A39, WDR18,
LLGL1, CALM3, CAD, UBE2J2, SYMPK, COPE, RNF167, DOHH, PPP1R16A, TSSK6, EDC4, BAX, FBXL6, RAB35, SSRP1, MRPL4, GFER, INTS1, SLC2A4RG, RNF40, ZDHHC18, GSK3A, BAG6, KLF16, NSMF,
PRR7, TMEM259, ZNF205, B4GALT2, DNAJC11, NUP188, SNRPA, SLC52A2, RBM42, MEPCE, SF3A1, RANBP3, LRWD1, BOP1, ZBTB45, CHTF8, FKBP8, ATXN2L, LRFN4, CHMP1A, PDAP1, ZNF865, TMEM250, GMEB2, SMARCD1,
SRRT, MYBL2, TTLL12, XAB2, EIF4G1, H2AX, DHX30, RAB5C, CTDNEP1, CFL1, WDR6, DYNC2I2, GRK6, ERF, SMARCB1, ARFGAP1, TAOK2, STIP1, LONP1, WIZ, PRR22, HSPBP1, SIGMAR1, MRM1, GTPBP6,
RUVBL2, XRCC3, ZNF598, IMPDH1, TRAP1, PPP4C, TCOF1, PARD6A, CIZ1, RCC1, RPUSD1, PAQR4, URM1, KLHDC3, SF1, RIC8A, RECQL4, ZNF777, TSPAN17, PEX5, RBM15B, HNRNPAB, RABL6, KCTD5, NMT1,
CSK, TNPO2, CNOT3, BAHD1, ZNF512B, GCN1, GLYR1, SLC25A10, MBD3, SAMD1, GANAB, MEN1, AHCY, PLCB3, GNB2, OGFR, UBA1, DTX3, CD2BP2, INTS5, NOP2, VPS4A, GPR137, PFDN6, BTBD2,
LSM14B, IRF2BP1, PELP1, SCYL1, RAB1B, KIFC1, PRKAR1B, ANAPC2, KATNB1, USP19, MOGS, HDHD5, SF3B2, DDX49, FLII, CRTC2, RCC1L, TEAD4, C1QBP, AAMP, TRAF4, TRPC4AP, ZC3H18, XPO6, TAB1,
RP11-80H5.5, DPP3, KLHL17, SND1, ISOC2, SNAPC4, ACD, ATP13A1, CDH24, RPS2P5, HNRNPL, RNF31, MAP2K2, TSSK5P, GTF2F1, CASKIN2, AKT1, CTU2, TNIP2, SETD1A, EIF3G, CPSF7, CLPTM1, RPL28, RTEL1
